Organism: Mus musculus
Source: Gene Ontology annotations
Aspect: biological process
Evidence codes: ISO sequence orthology; ISS sequence or structural similarity

Genes annotated directly (3):
- Plin5 (perilipin 5): involved in, ISS; ISO
- Rhoa (ras homolog family member A): involved in, ISO
- Rhoc (ras homolog family member C): involved in, ISO

Further genes annotated to more specific terms (9):
- Camk2b (calcium/calmodulin-dependent protein kinase II, beta)
- Ccn1 (cellular communication network factor 1)
- Fgfr2 (fibroblast growth factor receptor 2)
- Fgfr3 (fibroblast growth factor receptor 3)
- Gna13 (guanine nucleotide binding protein, alpha 13)
- Hpca (hippocalcin)
- Lmf1
- Pla2g5 (phospholipase A2, group V)
- Pnlip

GO term: positive regulation of lipase activity
Any process that increases the frequency, rate or extent of lipase activity, the hydrolysis of a lipid or phospholipid.
Identifier: GO:0060193
Parent terms: is a positive regulation of hydrolase activity
Child terms with annotated genes: positive regulation of phospholipase activity (7); positive regulation of triglyceride lipase activity (2)
